Organism: Mus musculus
Source: miEAA, GO Annotations indirect mature

microRNAs (27):
mmu-let-7b-5p, mmu-miR-106b-5p, mmu-miR-122-5p, mmu-miR-129-5p, mmu-miR-15a-5p, mmu-miR-17-5p, mmu-miR-181a-5p, mmu-miR-1897-5p, mmu-miR-200c-3p, mmu-miR-20a-5p, mmu-miR-26a-5p, mmu-miR-27a-3p, mmu-miR-301b-3p, mmu-miR-324-3p, mmu-miR-329-3p, mmu-miR-362-3p, mmu-miR-362-5p, mmu-miR-378b, mmu-miR-466i-3p, mmu-miR-501-5p, mmu-miR-503-5p, mmu-miR-541-5p, mmu-miR-615-5p, mmu-miR-684, mmu-miR-687,
mmu-miR-712-5p, mmu-miR-9-5p

microRNA set: BMP signaling pathway involved in heart development (GO:0061312)
